# peripheral nervous system myelin formation

Organism: Danio rerio
Source: ZFIN single-gene phenotypes, by affected structure or process
Aspect: biological process

The process in which the wraps of cell membrane that constitute myelin are laid down around an axon by Schwann cells in the peripheral nervous system.

Genes whose perturbation gives this phenotype (1):
- nrg1 (neuregulin 1): (decreased occurrence) nrg1<z26/z26> ZDB-PUB-111019-16; (decreased occurrence) zf15Tg + MO3-nrg1 ZDB-PUB-111019-16

Identifier: GO:0032290
Synonyms: myelin formation in peripheral nervous system; peripheral nervous system myelin sheath formation
Parent terms: is a myelin assembly; part of myelination in peripheral nervous system
